abnormality of the coagulation cascade
Homo sapiens, Harmonizome dataset GWASdb SNP-Phenotype Associations

An abnormality of the coagulation cascade, which is comprised of the contact activation pathway (also known as the intrinsic pathway) and the tissue factor pathway (also known as the extrinsic pathway) as well as cofactors and regulators. (Human Phenotype Ontology, HP_0003256)

Link: http://jjwanglab.org/gwasdb/gwasdb2/gwasdb2/go_trait/HP:0003256
Set type: phenotype
Association: gene-phenotype associations by manual GWAS curation
Measurement: genetic association by data aggregation from genome-wide association and other genetic association studies

Genes (241):
PROCR, EDEM2, TRPC4AP, MYH7B, GSS, ACSS2, MMP24, PIGU, ITCH, ABO, CNBD2, PHF20, FER1L4, NFS1, UQCC1, ROMO1, CPNE1, RBM12, RALY, SACK1C, AHCY, PROC, ASIP, KNG1, EIF2S2,
EIF6, GGT7, CHMP4B, SURF4, ERCC3, FGB, MAP3K2, GDF5, CYP27C1, HRG, GCKR, NCOA6, RBM39, ERGIC3, C20orf173, EPB41L1, AAR2, FGA, MYO7B, CBFA2T2, GPN1, IWS1, ZNF512, DLGAP4, SPATA31H1,
F7, VWF, CEP250, TP53INP2, CARINH, NDRG3, MTCL2, SLC4A1AP, BAZ1B, SPAG4, F11, IL6R, STXBP5, SURF2, JMJD1C, NLRP3, VAV2, EPB41L4A, DCHS2, ASIC2, FGG, STAB2, CPS1, ANKRD6, CDH2,
CD300LF, CHD9, IRF1, ESR1, SPPL2A, DBH, PLEC, NRG1, FARP2, F5, MS4A6A, TOMM7, SLC22A4, HGFAC, DIP2B, AGBL1, ERBB4, AFDN, TSBP1, SLC22A5, SYNE1, PCCB, HDLBP, CNTNAP2, CNTNAP5,
HNF4A, CTNNA1, CMTM8, ATP6V0A4, UMODL1, ROBO2, LPP, PHACTR2, C19orf47, TBC1D22A, GCA, IL1RN, MAP3K10, UTP6, SMARCA2, LRRC4C, CEP128, LGI1, SEZ6L, CDH4, AOX2P, FRY, FARS2, PLCH1, NFIB,
KCNQ1, PEX19, COPA, TANGO6, OPCML, LRMDA, FAM184A, BTBD9, AKT2, GUCY1A2, PTPRG, ZRANB1, TPP2, IQSEC1, ZNF423, SPOPL, KAZN, ADCY2, FBN3, PRKG1, DLG3, TLCD4-RWDD3, FASTKD3, WRNIP1, ANTXR1,
PPFIBP2, CUX2, SGIP1, SAXO6, TAOK3, LOC285768, CHN2, TLCD4, MAP6, NEB, RAD50, UVSSA, ADAMTS12, SULT2B1, TMEM266, PEA15, RAP1GAP, SPIRE1, PDE6D, INPP5K, DOCK2, DCAF8, SV2B, ZFHX4, GPR6,
AHCYL2, DSCR8, DISC1, ZC3H18, SLC1A3, RETREG2, NT5C2, FHIT, NWD2, NCALD, SNPH, SP4, NCK2, CSMD1, LRRC28, SRGAP3, RHOBTB1, PTPRD, FGD5, CDH13, SERINC5, BAZ2B, TM7SF3, CTIF, SMOC1,
PAPPA, FMN2, DENND1A, PDLIM4, KCNJ6, BRSK1, S100A7A, RIMS2, MIR9-2HG, SLIT3, ADCY10, DNAAF5, RGS20, SYCP1, ALLC, NCAM2, MECOM, ACSBG2, FSTL4, TEX11, ARHGEF37, IMMT, DHRS4L1, C4orf54, SLFNL1,
NCSTN, DRC4, PRKAG2, EDIL3, NRXN3, NECAB2, POU2F1, CRABP1, ITGA9, ADCY8, PABPC1, TENT4A, UNC5CL, GPR139, DBX2, TNN
